Organism: Homo sapiens
Source: ChEA3 tissue library, osteoblast
Content: genes co-expressed with the factor in samples of this tissue

Co-expressed genes (300):
SNRK, SP3, ZBTB10, HECTD1, ELF2, N4BP2, ZNF436, ELK4, ACAP2, ECPAS, ZZZ3, ATAD2B, EPS15, PIKFYVE, TBC1D5, MED13, JMY, SPG11, ZSCAN23, NCOA2, ZYG11B, KMT2C, SETX, WASHC4, ATG2B,
MED13L, ZNF236, XRN1, KIF27, USP34, FRS2, ZNF624, MKLN1, TRAPPC8, ARHGEF12, FBXL4, RB1CC1, ZNF33A, SHPRH, TDRD3, VPS13D, TNKS, RALGAPA1, ANKRD18EP, DENND4C, CSNK1A1, CDC42BPA, HIPK3, ZC3H11A, ARHGAP12,
ATM, UBR5, TRIM13, RBM12B, ZBTB41, UBE4A, ZBTB1, ATF2, MIER1, BLTP1, RP11-484L7.2, TECRL, ZBTB37, BRWD1, APPBP2, SNX13, DMXL1, SPIN1, TMEM64, RAB33B, CPLANE1, PDS5A, BNC2, KRABD2, SMG1,
OTULIN, RESF1, MIB1, GPC6, ZNF623, PCDH18, CEP350, RAP2A, DSE, TASOR, SBF2, ZNF510, VPS13B, TOGARAM1, ZFYVE9, ZNF780B, HECA, PTPN13, PLEKHM3, ZBTB44, ANGEL2, PTEN, ARHGAP5, CDH11, ZNF615,
ZNF354C, AC092881.1, JMJD1C, ERCC6L2, BICC1, SLC30A7, SMAD5, ZXDB, CASD1, EPC2, ATL3, GGNBP1, USP45, CEP85L, TRAPPC11, BMPR1A, VPS50, FAT4, UBR2, TCP11L2, TRPM7, STAG1, KANSL1L, PALS2, PTPRG,
USP24, NHLRC2, MARCKS, PGBD2, PPM1A, EPC1, ZNF782, ZNF652, TBL1XR1, SIKE1, SOX4, ZNF805, ANKRD36, CENPC, SPAST, ZBED6, ARID2, ZNF776, CAPN7, RBMS3, HERC1, PAN3, KDM5A, MON2, ZMYM2,
SP1, ARIH1, ZNF638, ZRANB1, BRD10, UBXN7, NOTCH2, MYO9A, PRDM5, S100PBP, TTC21B, ZNF75D, APPL1, ZNF148, ZNF573, MYCBP2, ZNF484, TULP4, CDK13, FBXL3, ZNF800, SCYL3, ULK2, GCSAML, SMCHD1,
TOR1AIP1, SPATA6, CSNK1G3, DYRK1A, TTN, ZFAND4, NBAS, BTBD8, ADGB, BCAT1, CAND1, ZNF12, WDR35, ZNF81, MYO1E, EPM2AIP1, LRBA, RNF139, ZSCAN31, HELZ, HAPSTR1, INO80D, ESYT2, ASH1L, AC000367.1,
FBXO25, B3GALNT2, MSL2, PARGP1, ZXDA, USP9X, RP11-1023L17.1, RP11-64D22.1, TNKS2, KCTD3, STXBP5, RIPK1, MGA, RNF169, NF1, DNAJC13, DOP1A, PYGO1, RO60, MAP3K2, TMEM106B, ATMIN, BMS1P2, ZBTB33, IARS1,
PCM1, BIRC6, ZNF181, POFUT3, EBF1, SLC16A7, ZNF17, IRF2BP2, ZNF548, RP11-317B17.4, ZFYVE16, FBXO3, ZNF772, TBC1D12, MORC3, LPAR6, SLFN5, VPS13C, RIMKLBP2, ZBTB20, ZBTB14, FAM135A, PHF20L1, TTBK2, ZNF529,
SAYSD1, CD160, RP11-113D6.10, NUFIP2, SEPSECS, ZNF808, SETBP1, WDFY3, KCNIP4, TTC34, NR1D2, ANKRD10, DPY19L1P2, DCAF10, INVS, COP1, ZNF708, ZNF322, ANKIB1, ANKRD36C, CFAP97, CMTR2, KCTD18, KIDINS220, ZNF658,
CFL1P1, TENT2, TUT4, UBN2, FZD1, CARF, ETAA1, CGGBP1, MPDZ, RICTOR, ZNF417, FMO5, INO80, BBS9, TEX35, DPY19L1P1, ARHGAP32, BNIP2, ZMYM5, WDR11, RAB11FIP1P1, COG3, APOL6, ZSCAN12, MRPS31P5

Transcription factor: SMAD4 (SMAD family member 4)
